# congenital diarrhea 7 with exudative enteropathy

Organism: Danio rerio
Source: Alliance of Genome Resources disease annotations
Evidence codes: IEA electronic annotation

A congenital diarrhea characterized by early-onset nonbloody watery diarrhea and unresponsiveness to soy-based or elemental formulas that has material basis in homozygous or compound heterozygous mutation in the DGAT1 gene on chromosome 8q24.

Associated genes (2):
- dgat1a (diacylglycerol O-acyltransferase 1a): implicated via orthology, IEA based on DGAT1 (Hsa)
- dgat1b (diacylglycerol O-acyltransferase 1b): implicated via orthology, IEA based on DGAT1 (Hsa)

Identifier: DOID:0060778
Synonyms: congenital chronic diarrhea with exudative enteropathy; congenital chronic diarrhea with protein-losing enteropathy; congenital chronic diarrhoea with exudative enteropathy; congenital chronic diarrhoea with protein-losing enteropathy; congenital diarrhoea 7 with exudative enteropathy; DIAR7
Parent terms: is a autosomal recessive disease; is a congenital diarrhea; is a Infantile Diarrhea
